# Idiopathic Generalized Epilepsy 11

Organism: Rattus norvegicus
Source: Rat Genome Database disease ontology annotations
Evidence codes: ISO sequence orthology

An idiopathic generalized epilepsy that has material basis in heterozygous mutation in the CLCN2 on chromosome 3q27.1.

Genes annotated directly (1):
- Clcn2 (chloride voltage-gated channel 2): ISO from ClinVar PMID:15505175 | susceptibility, ISO from OMIM

Identifier: DOID:9009303
Synonyms: EIG11
Parent terms: is a juvenile absence epilepsy; is a juvenile myoclonic epilepsy; is a Idiopathic Generalized Epilepsy
